LRRK2 (leucine rich repeat kinase 2)
Homo sapiens, KEA3, PhosphoSitePlus 2021 library

Content: substrates from PhosphoSitePlus

Substrates (19):
AKT1, APP, DNAJC6, DNM1L, EZR, LARS1, LRRK2, MAP3K5, MAPT, MSN, NSF, RAB5B, RAB8A, RDX, RPS11, RPS15, SNAPIN, SQSTM1, TP53
